Granular cell tumor
Homo sapiens, Enrichr library DisGeNET

Set type: genes associated with a disease
Resource: https://www.disgenet.org

Genes (10):
- CD68 (CD68 molecule)
- MKI67 (marker of proliferation Ki-67)
- INHA (inhibin subunit alpha)
- TFE3 (transcription factor binding to IGHM enhancer 3)
- CASP3 (caspase 3)
- FASN (fatty acid synthase)
- UCHL1 (ubiquitin C-terminal hydrolase L1)
- PTEN (phosphatase and tensin homolog)
- SOS1 (SOS Ras/Rac guanine nucleotide exchange factor 1)
- SPP1 (secreted phosphoprotein 1)
